GO term: mammary gland lobule development
Species: Rattus norvegicus
Database: Gene Ontology annotations
Description: The progression of the mammary gland lobule over time, from its formation to the mature structure. A mammary gland lobule is a small rounded projection of the mammary gland.
Identifier: GO:0061377
Parent terms: is a animal gross anatomical part developmental process; part of mammary gland development
Child terms with annotated genes: mammary gland alveolus development (22)
Aspect: biological process
Evidence codes: ISO sequence orthology

Genes annotated directly (1):
- Foxb1 (forkhead box B1): involved in, ISO

Further genes annotated to more specific terms (21):
Socs2 Tnfrsf11a Hif1a Chuk Tgfa Prlr Agap2 Tnfsf11 Ccnd1 Esr1 Areg Egf Tph1 Phb2 Erbb4 Vegfa Ddr1 Ar Foxf1 Id2 Hoxa5
